Organism: Homo sapiens
Source: Enrichr library Rummagene kinases
Set type: gene sets mined from supplementary tables of open-access papers
Resource: https://rummagene.com/

Genes (58):
FOXM1, MSH5, POLE2, NEIL3, CDCA5, EXO1, RAD51, BRIP1, TONSL, RMI2, AUNIP, BRCA2, CHEK1, UBE2T, PARPBP, DPF1, RECQL4, HMGA2, CDC7, TICRR, DNA2, FANCI, BRCA1, DDX11L8, BTG2,
MCM4, WDHD1, CHAF1B, TIMELESS, POLQ, ESCO2, PIF1, EME1, XRCC2, CLSPN, MMS22L, RAD51AP1, GEN1, RAD54L, RFC3, TRIP13, DDX12P, GINS4, MCM2, FANCA, DTL, BLM, DDX11, TRAIP, UHRF1,
FANCD2, CDC45, RFC4, RAD54B, CDK1, FANCB, MCM8, MCM7

Gene list: PMC10339815-DataSheet 1.xlsx-Table S3-Supplemental Materials Table S3 DDR-related mRNA-lncRNA Co-expression Network DDR1
Study: PMC10339815
